Organism: Homo sapiens
Source: Enrichr library Virus-Host PPI P-HIPSTer 2020
Set type: human proteins that interact, or are predicted to interact, with a virus or viral protein
Resource: http://phipster.org/

Genes (44):
CSMD2, SELE, STAT3, FN1, FASLG, BAG3, APP, EZR, TARS1, SUSD4, SUSD6, CD55, YWHAG, YWHAQ, SRPK2, GRB2, CTNNB1, ITGA4, YWHAZ, CFHR5, CDK2, SEZ6L2, B2M, SRPX, SEZ6L,
YWHAE, ELAVL1, STAT1, FMNL1, SFN, PFAS, YWHAB, YWHAH, CFHR4, VCAM1, EGFR, DIAPH1, LILRB1, VCP, BRCA1, F13B, CD46, SRC, CSMD1

Gene set: Monkeypox virus complement control protein
